Organism: Pseudomonas aeruginosa PAO1
Source: Gene Ontology annotations
Aspect: molecular function
Evidence codes: IEA electronic annotation

Genes annotated directly (1):
- hpcB: enables, IEA

GO term: 3,4-dihydroxyphenylacetate 2,3-dioxygenase activity
Catalysis of the reaction: 3,4-dihydroxyphenylacetate + O2 = 5-formyl-2-hydroxyhepta-2,4-dienedioate + H+.
Identifier: GO:0008687
Parent terms: is a oxidoreductase activity, acting on single donors with incorporation of molecular oxygen, incorporation of two atoms of oxygen
